ptger1c
Danio rerio, FishEnrichr library GO Biological Process 2018

Set type: genes annotated to a Gene Ontology biological process

Genes (41):
cxcr4a, pvalb2, si:dkey-42l23, cxcr4b, ackr3a, pvalb7, trpc2a, drd3, trpc6b, scgn, si:ch211-240b21, ptger1b, trpc6a, pvalb8, calb1, trpc1, ptger2b, fyna, pvalb1, pvalb5, LOC101885604, ccr11, kng1, drd4a, pvalb6,
atp2b3b, pvalb4, atp2b3a, ccr10, calcr, ptger2a, xcr1a.1, ccr9b, pvalb3, ackr3b, pvalb9, ccr9a, fpr1, ptgfr, xcr1b, trpc5a
